Curated Gene Ontology annotations of one organism
Evidence codes: EXP inferred from experiment; IDA direct assay; IEP expression pattern

4-hydroxybenzoate 4-O-beta-D-glucosyltransferase activity (molecular function, GO:0047250)
- UGT84A23 (Gallate 1-beta-glucosyltransferase 84A23): enables, EXP PMID:27227328
- UGT84A24 (Gallate 1-beta-glucosyltransferase 84A24): enables, EXP PMID:27227328

UDP-glucosyltransferase activity (molecular function, GO:0035251)
- UGT84A23: enables, IDA PMID:27227328
- UGT84A24: enables, IDA PMID:27227328

calcium ion binding (molecular function, GO:0005509)
- PSC (Acidic endochitinase Pun g 14, amyloplastic): enables, IDA PMID:21790816

chitinase activity (molecular function, GO:0004568)
- PSC: enables, IDA PMID:21790816

cinnamate beta-D-glucosyltransferase activity (molecular function, GO:0050412)
- UGT84A23: enables, IDA PMID:27227328
- UGT84A24: enables, IDA PMID:27227328

endochitinase activity (molecular function, GO:0008843)
- PSC: enables, EXP PMID:21790816

flavone 7-O-beta-glucosyltransferase activity (molecular function, GO:0047891)
- UGT84A23: enables, IDA PMID:27227328
- UGT84A24: enables, IDA PMID:27227328

gallate 1-beta-glucosyltransferase activity (molecular function, GO:0047913)
- UGT84A23: enables, IDA PMID:27227328
- UGT84A24: enables, IDA PMID:27227328

sinapate 1-glucosyltransferase activity (molecular function, GO:0050284)
- UGT84A23: enables, IDA PMID:27227328
- UGT84A24: enables, IDA PMID:27227328

amyloplast (cellular component, GO:0009501)
- PSC: located in, IDA PMID:21790816; located in, IDA PMID:22112454

cytoplasm (cellular component, GO:0005737)
- UGT84A23: located in, IDA PMID:27227328
- UGT84A24: located in, IDA PMID:27227328

3,4-dihydroxybenzoate metabolic process (biological process, GO:0046278)
- UGT84A23: involved in, IDA PMID:27227328
- UGT84A24: involved in, IDA PMID:27227328

chitin catabolic process (biological process, GO:0006032)
- PSC: involved in, IDA PMID:21790816

cinnamic acid ester metabolic process (biological process, GO:0009801)
- UGT84A23: involved in, IDA PMID:27227328
- UGT84A24: involved in, IDA PMID:27227328

ferulate metabolic process (biological process, GO:0033494)
- UGT84A23: involved in, IDA PMID:27227328
- UGT84A24: involved in, IDA PMID:27227328

seed germination (biological process, GO:0009845)
- PSC: involved in, IEP PMID:21790816

seedling development (biological process, GO:0090351)
- PSC: involved in, IEP PMID:21790816

Organism: Punica granatum
